# TMC3 IDG ionchannel ARCHS4 coexpression

Organism: Homo sapiens
Source: Enrichr library ARCHS4 IDG Coexp
Set type: genes whose expression correlates most with the named gene across public RNA-seq samples
Resource: http://amp.pharm.mssm.edu/archs4

Genes (299):
MMD, ZNF780A, SRD5A1, WTIP, TUBB1, FOXL2NB, BET1, ZNF542P, AC024560.3, MORC1, CYP46A1, CCDC171, RP11-307A17.2, FGGY, DDHD1, RABGAP1L, XXBAC-BPG32J3.20, RP5-1063M23.3, DNM1P51, RP11-308D16.2, HSD17B2, KYNU, ATXN3, CYB5R4, WHAMMP2,
CCDC30, GOLGA2P11, ALG11, C12orf60, GSTO2, CFAP69, RP13-726E6.2, ATP9B, RGS10, TTC7B, CABP5, PLA2G12A, TCAF2, SCGB1C1, KCNV1, CSTPP1, EFHC1, TOGARAM2, CECR7, AMN1, F2RL3, FSIP2, B4GALNT2, TTC34, SHC4,
UGGT2, KIR3DX1, DYTN, FCRL5, ASB3, FBXO15, WHAMMP3, ANKRD36BP2, GSTA6P, AQP10, DDX11L16, SETMAR, GADL1, SSX6P, PRDM5, RP3-370M22.8, ACRBP, AL023806.1, GRAP2, AKAP19, TMEM212, RP11-526A4.1, TEX9, CCDC148, RP11-578F21.9,
RUFY1, CFAP92, RP11-74M13.4, PTP4A2P2, SCART1, PCDHA4, FAM47E, SMPD4P1, CAPS2, ZNF471, AP002962.1, TPH2, NOPCHAP1, RP11-726G1.1, RPS4XP5, CTD-2554C21.2, BEND2, DDX11L2, RP11-9J18.1, GSTM2, ANKRD20A5P, SPATA6L, GP6, RSU1, NT5C3A,
ASPA, ZNF480, RP1-274L7.4, RP11-153M7.3, ZDHHC15, GABRR3, ANKRD18DP, MCF2L2, LECT2, RP11-646I6.3, GFI1B, ATP10B, EFCAB6, ANKRD20A19P, LY6G6F, GPR137C, TPTE2P2, E2F6P4, FO538757.2, RP11-455G16.1, C4BPB, ZNF280D, DMAC2L, AC097374.2, ACOT11,
WDPCP, ARHGAP11B, HLA-L, ADAM32, PUS7L, AP000705.8, SLC14A2, ZNF37A, TPTEP1, RP11-484L7.2, CLN5, RP11-749H20.3, TVP23A, TMC2, TPRXL, RP11-536C10.3, NPAP1, ROCK1P1, RP11-1180F24.1, AC007326.1, TMEM91, FRK, MTRFR, SLC22A25, CLEC1B,
CCDC169, OPRM1, SPDYC, ABCA9, LDHAL6CP, FOXD4L5, OR11A1, CMTM5, HTN1, ALPK1, LIMS3, INTU, PPBPP2, SHISA9, NCBP2L, ZNF519, SELP, DCHS2, ZNF37BP, STK33, CCDC122, ANKEF1, SPTLC3, PTCRA, LCLAT1,
AKR1B15, MARCHF2, RPL23AP7, IL13, ZNF585A, PF4, KIF28P, PARP15, ASB4, ZNF670-ZNF695, SLFN12L, DELEC1, MPIG6B, UNC80, H2AC6, DDX11L1, KCNE4, INO80C, RGSL1, RGS18, KLF8, FBXW12, ZNF562, ADAMTSL3, PCSK5,
ODF2L, ERVW-1, NXNL2, FGF13, IGFL4, INSL6, STRC, HTRA4, PATE4, UTS2B, GP1BA, CCDC144A, EFCAB12, HNRNPA1P54, C12orf76, CFAP161, EFCAB5, DDX11L9, CYB5R5, SMIM5, LINC00680, DAPP1, MAP3K7CL, TRBV7-5, PPBP,
IQCF3, GLIPR1L2, KIAA1328, EPPIN, CMSS1, PDZD9, FRMD3, HELB, GALR1, PF4V1, CTD-3006G17.2, METTL21EP, ATP5F1AP10, SCGB1C2, ANKRD20A3P, LHFPL5, DDX11L10, XRCC2, SULT1C5P, RDH16, TIGD1, DYNAP, OLA1P3, NAT8B, LIMS1,
KIAA2012, GH1, TMEM40, UBXN8, ANKLE1, KLRD1, MYLK3, AC008072.1, EFCAB3, GYG2P1, CTD-2311M21.2, CCDC125, SZT2, RPAP2, ENKUR, MAX, ENPP7P10, ACKR2, ABO, ALOX12, TEX35, CAVIN2, POTEC, ASTN2, PRDM7,
RP11-574M7.1, MIPOL1, ZC3H11D, TREML1, REXO1L1P, LINC02898, FAM241A, AP003068.18, REDIC1, DPY19L2P2, MPP4, ZSCAN30, SUCLG2P4, BMS1P17, FAM228B, ZNF333, CXCR2P1, AC068279.3, GOLGA2P5, MYORG, APOL4, OR2A9P, RP11-453N18.1, TMEM182
